Organism: Arabidopsis thaliana
Source: Plant Cistrome DAP-seq (O'Malley et al. 2016) (part 2 of 2)
Assay: DAP-seq on PCR-amplified, unmethylated leaf genomic DNA
Peaks: 14253
Target rule: peak summit from 1,000 bp upstream to 200 bp downstream of the gene start

Genes with a peak near their start, continued:
AT4G15840, AT4G15955, AT4G16060, AT4G16105, AT4G16140, AT4G16190, AT4G16215, AT4G16240, AT4G16330, AT4G16410, AT4G16447, AT4G16550, AT4G16630, AT4G16670, AT4G16748, AT4G16807, AT4G16835, AT4G16855, AT4G16940, AT4G17100, AT4G17200, AT4G17260, AT4G17440, AT4G17560, AT4G17920,
AT4G17930, AT4G18100, AT4G18500, AT4G18860, AT4G18920, AT4G18940, AT4G19010, AT4G19080, AT4G19090, AT4G19190, AT4G19270, AT4G19380, AT4G19390, AT4G19420, AT4G19750, AT4G19760, AT4G19830, AT4G19900, AT4G19920, AT4G19925, AT4G19980, AT4G20080, AT4G20350, AT4G20690, AT4G20700,
AT4G20760, AT4G21240, AT4G21260, AT4G21310, AT4G21820, AT4G21920, AT4G21926, AT4G22233, AT4G22235, AT4G22240, AT4G22250, AT4G22265, AT4G22285, AT4G22350, AT4G22485, AT4G22520, AT4G22530, AT4G22592, AT4G22870, AT4G23103, AT4G23432, AT4G23500, AT4G23540, AT4G23580, AT4G23820,
AT4G23840, AT4G23880, AT4G23882, AT4G24025, AT4G24030, AT4G24070, AT4G24090, AT4G24110, AT4G24130, AT4G24160, AT4G24204, AT4G24300, AT4G24310, AT4G24530, AT4G24550, AT4G24644, AT4G24805, AT4G24840, AT4G24860, AT4G25150, AT4G25290, AT4G25300, AT4G25330, AT4G25370, AT4G25550,
AT4G25660, AT4G25730, AT4G25920, AT4G26095, AT4G26240, AT4G26310, AT4G26410, AT4G26450, AT4G26480, AT4G26490, AT4G26701, AT4G26710, AT4G26860, AT4G27020, AT4G27250, AT4G27270, AT4G27852, AT4G27900, AT4G28000, AT4G28180, AT4G28230, AT4G28350, AT4G28380, AT4G28405, AT4G28420,
AT4G28790, AT4G28800, AT4G28890, AT4G28990, AT4G29000, AT4G29120, AT4G29200, AT4G29260, AT4G29870, AT4G29890, AT4G30000, AT4G30097, AT4G30100, AT4G30490, AT4G30500, AT4G30640, AT4G30845, AT4G30910, AT4G30993, AT4G31050, AT4G31070, AT4G31080, AT4G31210, AT4G31230, AT4G31320,
AT4G31340, AT4G31420, AT4G31430, AT4G31510, AT4G31695, AT4G31810, AT4G31930, AT4G32160, AT4G32272, AT4G32285, AT4G32360, AT4G32480, AT4G32670, AT4G32700, AT4G32860, AT4G32900, AT4G32960, AT4G33100, AT4G33150, AT4G33180, AT4G33280, AT4G33355, AT4G33467, AT4G33490, AT4G33500,
AT4G33540, AT4G33560, AT4G33590, AT4G33625, AT4G33865, AT4G33905, AT4G33930, AT4G33940, AT4G33980, AT4G34090, AT4G34140, AT4G34180, AT4G34215, AT4G34265, AT4G34300, AT4G34310, AT4G34330, AT4G34560, AT4G34630, AT4G34840, AT4G35130, AT4G35170, AT4G35295, AT4G35670, AT4G35720,
AT4G35850, AT4G36052, AT4G36270, AT4G36420, AT4G36600, AT4G36635, AT4G36790, AT4G36850, AT4G37230, AT4G37280, AT4G37380, AT4G37480, AT4G37820, AT4G37895, AT4G37920, AT4G38080, AT4G38140, AT4G38280, AT4G38370, AT4G38401, AT4G38410, AT4G38480, AT4G38490, AT4G38670, AT4G38780,
AT4G38790, AT4G38810, AT4G38820, AT4G39170, AT4G39290, AT4G39300, AT4G39345, AT4G39404, AT4G39420, AT4G39570, AT4G39615, AT4G39670, AT4G39745, AT4G39795, AT4G39820, AT4G39952, AT4G39955, AT4G39985, AT4G40085, AT5G01010, AT5G01030, AT5G01070, AT5G01175, AT5G01320, AT5G01350,
AT5G01390, AT5G01670, AT5G01760, AT5G01870, AT5G01880, AT5G01881, AT5G01910, AT5G01940, AT5G01990, AT5G02000, AT5G02025, AT5G02050, AT5G02060, AT5G02090, AT5G02370, AT5G02530, AT5G02570, AT5G02580, AT5G02615, AT5G02811, AT5G02830, AT5G02860, AT5G02870, AT5G02890, AT5G02960,
AT5G02970, AT5G03010, AT5G03050, AT5G03100, AT5G03310, AT5G03350, AT5G03400, AT5G03406, AT5G03480, AT5G03510, AT5G03560, AT5G03900, AT5G03944, AT5G03980, AT5G04000, AT5G04010, AT5G04060, AT5G04270, AT5G04440, AT5G04520, AT5G04610, AT5G04670, AT5G04730, AT5G04750, AT5G04810,
AT5G04885, AT5G05220, AT5G05240, AT5G05250, AT5G05300, AT5G05310, AT5G05330, AT5G05360, AT5G05370, AT5G05510, AT5G05530, AT5G05550, AT5G05720, AT5G05985, AT5G06010, AT5G06043, AT5G06180, AT5G06220, AT5G06280, AT5G06480, AT5G06580, AT5G06590, AT5G06630, AT5G06670, AT5G06700,
AT5G06750, AT5G06755, AT5G06810, AT5G06865, AT5G06970, AT5G06980, AT5G07040, AT5G07150, AT5G07170, AT5G07360, AT5G07590, AT5G07600, AT5G07650, AT5G07760, AT5G07860, AT5G07870, AT5G07940, AT5G08270, AT5G08460, AT5G08500, AT5G08780, AT5G09443, AT5G09445, AT5G09540, AT5G09560,
AT5G09760, AT5G09820, AT5G09830, AT5G09840, AT5G10050, AT5G10340, AT5G10370, AT5G10650, AT5G10690, AT5G10695, AT5G10710, AT5G10730, AT5G10980, AT5G10990, AT5G11000, AT5G11230, AT5G11280, AT5G11640, AT5G11730, AT5G11770, AT5G11820, AT5G11850, AT5G11870, AT5G11930, AT5G11980,
AT5G11990, AT5G12040, AT5G12100, AT5G12240, AT5G12270, AT5G13310, AT5G13340, AT5G13350, AT5G13470, AT5G13500, AT5G13760, AT5G13900, AT5G14011, AT5G14080, AT5G14390, AT5G14470, AT5G14530, AT5G14560, AT5G14580, AT5G14680, AT5G14850, AT5G14860, AT5G14970, AT5G14980, AT5G14990,
AT5G15175, AT5G15520, AT5G15660, AT5G16120, AT5G16210, AT5G16235, AT5G16375, AT5G16410, AT5G16420, AT5G16740, AT5G16810, AT5G16890, AT5G16930, AT5G16980, AT5G17000, AT5G17040, AT5G17070, AT5G17073, AT5G17090, AT5G17660, AT5G17670, AT5G17730, AT5G17740, AT5G17750, AT5G17795,
AT5G17847, AT5G17850, AT5G18180, AT5G18190, AT5G18200, AT5G18210, AT5G18630, AT5G18740, AT5G18790, AT5G19025, AT5G19050, AT5G19060, AT5G19070, AT5G19151, AT5G19230, AT5G19700, AT5G19740, AT5G19800, AT5G19860, AT5G19870, AT5G19900, AT5G20165, AT5G20200, AT5G20580, AT5G20640,
AT5G20660, AT5G20670, AT5G20790, AT5G21020, AT5G21125, AT5G21940, AT5G22190, AT5G22200, AT5G22210, AT5G22450, AT5G22460, AT5G22490, AT5G22788, AT5G22794, AT5G23405, AT5G23470, AT5G23760, AT5G23890, AT5G24040, AT5G24080, AT5G24155, AT5G24240, AT5G24250, AT5G24340, AT5G24370,
AT5G24460, AT5G24490, AT5G24500, AT5G24640, AT5G24690, AT5G24810, AT5G24820, AT5G24970, AT5G24980, AT5G25070, AT5G25080, AT5G25280, AT5G25340, AT5G25520, AT5G25550, AT5G25570, AT5G25600, AT5G25640, AT5G25750, AT5G25840, AT5G25930, AT5G26270, AT5G26600, AT5G26620, AT5G26622,
AT5G26630, AT5G26790, AT5G26840, AT5G26890, AT5G27140, AT5G27170, AT5G27390, AT5G27400, AT5G27410, AT5G27460, AT5G27470, AT5G27510, AT5G27710, AT5G27830, AT5G27860, AT5G27950, AT5G27967, AT5G27990, AT5G28060, AT5G28090, AT5G28463, AT5G28590, AT5G28821, AT5G32440, AT5G32470,
AT5G33280, AT5G33439, AT5G34870, AT5G34882, AT5G35100, AT5G35110, AT5G35290, AT5G35320, AT5G35380, AT5G35570, AT5G35631, AT5G35640, AT5G35690, AT5G35695, AT5G35735, AT5G35910, AT5G36160, AT5G36210, AT5G36900, AT5G37240, AT5G37310, AT5G37340, AT5G37350, AT5G37430, AT5G37550,
AT5G37570, AT5G37690, AT5G37710, AT5G37840, AT5G37980, AT5G38000, AT5G38200, AT5G38212, AT5G38360, AT5G38460, AT5G38500, AT5G38520, AT5G38590, AT5G38820, AT5G38890, AT5G39080, AT5G39350, AT5G39535, AT5G39560, AT5G39570, AT5G39730, AT5G39895, AT5G40090, AT5G40100, AT5G40190,
AT5G40595, AT5G40660, AT5G40670, AT5G40945, AT5G41130, AT5G41430, AT5G41580, AT5G41640, AT5G41650, AT5G41850, AT5G41860, AT5G41890, AT5G41950, AT5G42060, AT5G42070, AT5G42290, AT5G42320, AT5G42440, AT5G42500, AT5G42510, AT5G42635, AT5G42680, AT5G42740, AT5G42765, AT5G42770,
AT5G42825, AT5G42840, AT5G42950, AT5G43190, AT5G43211, AT5G43310, AT5G43403, AT5G43410, AT5G43530, AT5G43540, AT5G43550, AT5G43790, AT5G44000, AT5G44080, AT5G44306, AT5G44320, AT5G44330, AT5G44400, AT5G44410, AT5G44540, AT5G44568, AT5G44569, AT5G44760, AT5G45060, AT5G45113,
AT5G45180, AT5G45590, AT5G45630, AT5G45690, AT5G45700, AT5G46020, AT5G46380, AT5G46390, AT5G46595, AT5G47030, AT5G47180, AT5G47210, AT5G47360, AT5G47420, AT5G47430, AT5G47435, AT5G47480, AT5G47550, AT5G47570, AT5G47590, AT5G49250, AT5G49320, AT5G49525, AT5G49540, AT5G49555,
AT5G49560, AT5G49700, AT5G49860, AT5G49945, AT5G49990, AT5G50170, AT5G50230, AT5G50360, AT5G50361, AT5G50460, AT5G50970, AT5G51110, AT5G51300, AT5G51310, AT5G51420, AT5G51440, AT5G51490, AT5G51770, AT5G51830, AT5G51900, AT5G51920, AT5G52220, AT5G52410, AT5G52430, AT5G52547,
AT5G52610, AT5G52750, AT5G52780, AT5G52815, AT5G52950, AT5G52960, AT5G53340, AT5G53440, AT5G53635, AT5G53750, AT5G53820, AT5G53930, AT5G54000, AT5G54090, AT5G54540, AT5G54660, AT5G54860, AT5G54970, AT5G54980, AT5G55045, AT5G55110, AT5G55135, AT5G55140, AT5G55210, AT5G55220,
AT5G55290, AT5G55350, AT5G55370, AT5G55570, AT5G55580, AT5G55680, AT5G55720, AT5G55840, AT5G56020, AT5G56100, AT5G56120, AT5G56140, AT5G56190, AT5G56800, AT5G56900, AT5G57010, AT5G57100, AT5G57370, AT5G57567, AT5G57610, AT5G57625, AT5G57650, AT5G57655, AT5G58150, AT5G58160,
AT5G58450, AT5G58480, AT5G58490, AT5G58510, AT5G58520, AT5G58530, AT5G58575, AT5G58990, AT5G59230, AT5G59740, AT5G59960, AT5G59990, AT5G60000, AT5G60010, AT5G60060, AT5G60080, AT5G60400, AT5G60460, AT5G60720, AT5G60730, AT5G61240, AT5G61340, AT5G61400, AT5G61510, AT5G61750,
AT5G61820, AT5G61830, AT5G61865, AT5G62130, AT5G62200, AT5G62760, AT5G62770, AT5G62820, AT5G62840, AT5G62865, AT5G62930, AT5G63000, AT5G63080, AT5G63085, AT5G63120, AT5G63130, AT5G63290, AT5G63300, AT5G63380, AT5G63480, AT5G63830, AT5G64090, AT5G64160, AT5G64170, AT5G64180,
AT5G64430, AT5G64480, AT5G64490, AT5G64500, AT5G64505, AT5G64540, AT5G64550, AT5G64552, AT5G64730, AT5G64816, AT5G64850, AT5G64910, AT5G65040, AT5G65120, AT5G65130, AT5G65205, AT5G65207, AT5G65260, AT5G65340, AT5G65370, AT5G65440, AT5G65490, AT5G65495, AT5G65590, AT5G65615,
AT5G65900, AT5G65925, AT5G65990, AT5G66050, AT5G66220, AT5G66230, AT5G66270, AT5G66290, AT5G66340, AT5G66470, AT5G66480, AT5G66580, AT5G66650, AT5G66740, AT5G66770, AT5G66780, AT5G66790, AT5G66830, AT5G66860, AT5G66910, AT5G66960, AT5G67010, AT5G67020, AT5G67090, AT5G67220,
AT5G67410, AT5G67510, ATAF1, ATAF2, ATARCA, ATATH8, ATB' GAMMA, ATCHX13, ATE1, ATECP31, ATG8B, ATH9, ATK1, ATKDSA2, ATL43, ATL5, ATLP-1, ATMND1, AtMT4b, ATPD, ATPMEPCRC, ATPUP13, ATPXG2, ATRBP45C, ATRER1C1,
ATS, ATS1, AtS40-3, ATS9, ATSAC1B, ATSMC2, ATSPO11-1, AtSPO22, ATTPPA, ATTRX4, ATXR5, ATXR6, ATZW10, AUF1, AUF2, AUG4, AUG5, AXS1, AXS2, BAG2, BAM2, BAM7, BAP2, BBD1, BBX12,
BBX16, BBX28, BETA-OHASE 1, BETA-UP, BGAL14, BGAL17, BGAL7, BGLU33, BGLU4, BGLU40, BGLU42, BGLU43, BGLU44, bHLH071, BHLH92, BIM2, BIO1, BIOF, BIP3, BMY3, BOR4, BPM6, BRCA2(IV), BRM, BRU6,
BRX, BRXL1, BRXL4, BSK1, BSK10, BSK11, BSK3, BTR1L, BTS, BUB3.1, BXL3, BZIP24, BZIP25, bZIP42, bZIP52, BZIP53, c-NAD-MDH1, C/VIF1, CAD1, CAD6, CAF1b, CAM3, Cand6, CAT7, CAT9,
CBF1, CBF4, CBSX4, CCH, CCOAMT, CCP2, CCP3, CCR1, CCR2, CCR3, CDF2, CDPK6, CEL2, CENP-C, CER1, CGL1, CHC1, CHLI1, CHR1, CHR4, CHX14, CHX16, CID6, CIL, CINV1,
CIPK15, CIPK16, CIPK18, CKA1, CKA3, ckl4, CKS, CKX5, CLE27, CLE42, CLH1, CLPB4, CLPP5, CLPR4, CLT2, CLT3, CLUB, CML37, CMT2, CNGC16, CNGC18, CNX3, COP9, COPT1, COPT2,
COQ3, COR27, COR314-TM2, COX19-2, CP1, CP12-3, CPA, CPD, CPFTSY, CPI1, CPISCA, CPK15, CPL3, Cpn60alpha2, CPNIFS, CPSRP54, CRA1, CRD1, CRF7, CRK26, CRK27, CRK3, CRK36, CRR21, CRR3,
CRR41, CRSH, CRT1a, CRT1b, CRT3, CRY3, CSLD1, CSLE1, CSLG3, CSP3, CTF7, CUE1, CWINV5, CWLP, CXE17, CXE18, CXE20, CXIP4, CYCD1;1, CYCD3;1, CYCD7;1, CYCP2;1, CYCP4;3, CYP704B1, CYP705A28,
CYP705A5, CYP709B2, CYP714A2, CYP71A13, CYP71A23, CYP71A25, CYP71A28, CYP76C1, CYP77A6, CYP79F2, CYP81D11, CYP81F3, CYP81H1, CYP89A3, CYSB, DAC, DAR4, DCL2, DDB1A, DEAR2, DEG4, DER1, DER2.1, DET1, DET3,
DFB, DFO, DGD1, DGK2, DHAR2, DHDPS1, DHS2, DIT2.1, DJ1A, DMC1, DMP7, DMR6, DOF4.7, DOGT1, DOR, DPA4, DPE2, DR4, DREB2A, DRNL, DRP3A, DRT112, DSPTP1, DTA4, DUF2,
DUF6, DYT1, E1 ALPHA, EB1C, EBF1, EC1.1, EC1.2, EC1.3, EC1.4, EC1.5, ECA4, ECHID, ECP63, EDA4, EDA41, EDA8, EDA9, EDR2, EGY2, EIF2, EIF3K, eIF4E3, eIF6B, ELC, ELC-Like,
ELF4, ELF4-L4, ELF7, ELF9, ELO3, ELP2, EMB1290, emb1381, emb1441, emb1473, emb1513, EMB1687, EMB2024, EMB2296, EMB2453, EMB2654, EMB2719, emb2731, emb2737, EMB2754, EMB2757, EMB2766, EMB2769, EMB2771, EMB2788,
EMB2795, EMB2813, EMB3103, EMB3120, EMB3131, EME1B, EMF1, ENGase85B, ENO1, ENODL16, ENODL18, ENODL22, ENODL7, EOL2, EPC1, ER, ERD2, ERF-1, ERF10, ERF12, ERF14, ERF15, ERF2, ERF71, ERH3,
ESB1, ESE2, ETFQO, ETG1, EULS3, EX1, EXL3, EXLA2, EXO84B, EXP3, EXPA2, EXPA20, EXPA21, EXPA24, EXPB6, EXT10, EXT13, EXT6, EYE, FACE2, FADA, FAS2, FASS, FBH2, FBS1,
FBS2, FBX2, FC2, FCLY, FD1, FdC2, FER2, FER3, FER4, FEY, FH19, FH6, FHY1, FIM1, FIM5, FIP1, FIP2, FIS1B, FKBP15-2, FKD1, FKF1, FLA1, FLA10, FLA12, FLA13,
FLA20, FLA8, FLP1, FLR1, FMO, FOLB2, FPS1, FRD3, FRL2, FRS3, FRS6, FTRA1, FTSH11, FTSH12, FUS9, FUT3, FZL, G6PD4, GA2, GA3OX3, GAMMA CA1, GAMMA CA2, GAMMA-H2AX, GAMT1, GAMT2,
GAS41, GATA10, GATA15, GATA19, GAUT3, GBF2, GBF3, GC5, GCN2, GDI, GDPD2, GDU1, GEA6, GGT4, GH3.3, GH9B16, GI, GIK, GILP, GIP1, GlcNAc1pUT2, GLOX1, GLP5, GLR3.6, GLYI4,
GLYI8, GNA1, GolS1, GolS10, GolS5, GolS6, GPP1, GPX6, GRF8, GRF9, GRP17, GRP19, GRP23, GRP2B, GRX480, GRXS13, GS1, GSA1, GSA2, GSL04, GSTF8, GSTU1, GSTU18, GSTU22, GSTU7,
GTE2, GTE3, GulLO1, GulLO3, GUN1, GUT2, HAC2, HAC5, HAE, HAG1, HAI1, HAI2, HAOX2, HB-3, HB26, HB28, HBT, HCC2, HCEF1, HCF136, HCF153, HCF244, HD1, HD2B, HDA18,
HDA6, HDA7, HDA9, hemb2, HEME2, HGL1, HGO, HISN5B, HMGB1, HMGB5, HMT2, HOG1, Hop1, HOS15, HPA1, HPL1, HPR, HPR3, HRD, HSA32, HSF3, HSFA3, HSFB4, HSL1, HSP17.6A,
HSP60-2, HSP70, HUB1, HXK2, HXK3, HYR1, IAA16, IAA19, IAA28, IAGLU, IBS1, ICK1, ICK5, ICU2, IDD5, IDH-IV, IDH-V, IGMT5, IMD2, IMPA-1, IMPA-6, IMPA-7, IMPA-8, IMPA-9, INDH,
INP1, IPK2a, IPMI2, IQD22, IRX14-L, ISI1, ISU1, ISU2, ITPK1, IWS1, J11, JAC1, JAZ3, JLO, JMJD5, JP630, JRG21, KAI2, KCO1, KCO2, KCO3, KCS7, KEA1, KEA5, KLCR1,
KNAT4, KNAT5, KOM, KOR2, KRP2, KRP6, KT5, KTF1, KUP3, KUP5, La2, LAC16, LACS6, LACS9, LARP1b, LBA1, LBD1, LBD11, LBD18, LBD20, LBD22, LBD31, LBD37, LCL1, LCV2,
LCV3, LEA, LEA7, LEW1, LGO, LHB1B1, LHB1B2, Lhca5, LHCB2.3, LHCB6, LHT7, LHY, LIL3:1, LIP1, LOG5, LPA1, LPA3, LPA66, LPAT5, LPP2, LPPgamma, LSH5, LSH7, LSH9, LSU1,
LSU3, LSU4, LTO1, LTP12, LTPG1, LTPG2, LUL2, LUL3, LUL4, LYK4, LYK5, MAA3, MAC5A, MAC5B, MAK10, MAKR1, MAN7, MAPKKK17, MAPKKK18, MAPKKK6, MAPKKK7, MAX2, MBD4, MBD6, MBD7,
MC7, MC8, MCCA, MDAR6, MEB1, MED10A, MED22B, MED9, MEE15, MEE18, MEE20, MEE3, MEE4, MEE40, MEE50, MEE60, MEE62, MEE65, MEF18, MEO, MES1, MES9, MFDX2, MFP2, MGL,
MGP3, MGT1, MGT4, MGT7, MIF3, MIPS1, MIPS2, MIR156h, MIR158a, MIR158b, MIR160a, MIR164b, MIR166c, MIR166f, MIR171a, MIR391, MIR398c, MIR404, MIR405a, MIR416, MIR417, MIR419, MIR420, MIR844, MIR845b,
MK, MKK5, MKK7, MLP165, MMZ2, MNS1, MNS2, MO1, MOP10, MORF6, MORF9, MOS6, MPK15, MPK3, MRL1, MRL7-L, MRPL11, MS3, MSBP1, MSH3, MT1B, MTA, mtLPD1, mtLPD2, MTO1,
MTO2, MUB5, MUR1, MUR3, MURE, MYB1, MYB101, MYB105, MYB12, MYB3R-3, MYB43, MYB5, MYB97, NAC004, NAC006, NAC012, NAC014, NAC032, NAC047, NAC065, NAC076, NAC082, NAC083, NAC089, NAC090,
NAC102, NACA2, NAD-ME1, NADK2, NADP-ME4, NAGK, NAKR3, NAP12, NAP57, NAS2, NATA1, NCBP, NCED4, NDA1, NdhO, NdhT, NDT1, NDT2, NEET, NET1C, NF-YB11, NF-YB3, NF-YB5, NF-YC1, NF-YC10,
NF-YC4, NF-YC6, NF-YC7, NF-YC9, NFD1, NFD6, NHD1, NHL2, NHX3, NIC2, NIC3, NIMIN-2, NIMIN-3, NIMIN1, NIP2, NIP2;1, NIR1, NMD3, NOA1, NOP56, NOXY2, NOXY38, NPL41, NPR3, NPR4,
NPX1, NRPB11, NRPB7, NSH4, NTL8, NTMC2T5.1, NTRA, NTRC, NUDT10, NUDT12, NUDT16, NUDT18, NUDT2, NUDT22, NUDX26, OBP4, OEP6, OFP1, OFP12, OFP6, OGG1, OLEO1, OLEO4, OLI2, OMR1,
OPCL1, OPR1, OPR2, OPT2, ORA59, ORC1B, ORC4, ORG1, ORP3B, OTLD1, OTP81, OTP85, OTP87, OVA4, OVA5, OVA9, P1R3, p24delta5, P40, PA200, PABN1, PAKRP1, PAL3, PANC, PAO1,
PAP24, PAP29, PAPS2, PAR1, PAR2, PARC6, PBCP, PBS2, PC1, PCN, PCR1, PCR11, PDC3, pde191, PDE320, PDE331, PDIL1-1, PDIL1-6, PDIL2-2, PDIL5-1, PDV2, PECT1, PERK11, PERK14, PERK15,
PERK6, PERK7, PEX1, PEX12, PFD5, PFI, PFK3, PFL, PFN2, PGL34, PGR3, PGR5, PHB, PHB4, PHOS32, PHS1, PHT1;3, PHT2;1, PHT3;3, PHT4;2, PHYD, PID, PIE1, PIMT2, PIN3,
PIN4, PIN7, PIP5K6, PIPK10, PIRL6, PIRL7, PLAT2, PLDALPHA2, PLDDELTA, PLDP2, PLIM2a, PLL3, PLP3b, PLPB, PLS, Plsp2A, PMAT1, PMAT2, PME1, PMEPCRF, PMI2, PMP, PMSR3, PMSR4, PNC2,
PnsL1, POLD3, POLD4, POM1, POP1, PP2-A1, PP2AA2, PP2C5, PP2CA, PPa2, PPC1, PPD6, PPR336, PPX1, PR1, PR4, PRA1.A2, PRA1.A3, PRA1.B1, PRA1.B2, PRA1.B3, PRA1.B4, PRA1.E, PRA1.F1, PRA1.H,
PREP1, PRF4, PRF5, PrfB3, PRK1, PRMT10, PRMT1A, PRN, PROPEP3, PRP2, PRP39-2, PRPL28, PRR7, PSAE-1, PSAE-2, PSAN, PSB27, PSB28, PSB29, PSBO1, PSBP-1, PSBQA, PSBTN, PSBW, PSD2,
PSI-P, PSK2, PSK6, PSY1, PTAC12, PTAC2, PTAC3, PUB18, PUB26, PUB39, PUM13, PUM14, PUM20, PUM22, PUP10, PUP15, PUR ALPHA-1, PUR5, PYE, PYL13, PYL3, PYL7, PYR6, PyrD, QQS,
QWRF9, RA-5, RAB11c, RAB18, RAB28, RAB7B, RABA4a, RABA4B, RAC2, RACK1C_AT, RAD9, RALFL17, RALFL22, RALFL32, RANBP1, RAP2.11, RAPTOR2, RARE1, RAS1, RBE, RBL, RBL5, RBL6, RBOHB, RBP45A,
RBP45B, RBP47A, RBR1, RDM1, RDR1, RECA2, RECQ4A, REF4, REN1, REP, REV3, RFL1, RFNR2, RGP5, RH1, RHL2, RHL41, RHS8, RIBA2, RIBA3, RIC3, RIC7, RIPK, RKP, RLK,
RLP1, RLP14, RLP22, RLP24, RLP51, RLP52, RLP57, RMA3, RNS2, ROP9, ROPGEF4, RP2, RPA2, RPB5D, RPB5E, RPD1, RPL10B, RPL12-C, RPL27, RPL3P, RPL4, RPL9, RPM1, RPS10, RPS17,
RPS2, RPT5B, RRP41, RS31, RS40, RSH3, RST1, RSW10, RTFL17, RTFL6, RTFL8, RTNLB13, RUG3, RUS1, RUS4, RUS5, RUS6, RWA4, SAB, SAD2, SAR1B, SARA1A, SBPASE, SCA3, SCAMP2,
SCD1, scpl23, SCPL45, SCRL1, SD1-29, SD3, SDD1, SDG14, SDH1-2, SDH4, SDR3, SDR5, SDRB, SEC1A, SEC22, SEOR1, SEP1, SERAT1;1, SERAT2;1, SERAT3;2, SERPIN1, SESA1, SESA2, SESA3, SESA4,
SESA5, SETH1, SGR9, SGT1B, SHB1, SIB1, SIB2, SIEL, SIG4, SIGF, SIP1, SIRANBP, SK16, SK5, SKIP4, SKIP5, SKIP6, SLG1, SmD3, SMO1-2, SNF7.1, SNOR37-2, SNRK2.3, SNRK2.4, SOBIR1,
SOL1, SP1L3, SPHK1, SPHK2, SPL8, SPPA, SPPL2, SPPL4, SPT42, SPY, SQE6, SQP1, SQS1, SR45a, SRF1, SRF2, SRF3, SRG3, SRP3, SRPK4, SSL4, SSP5, STM, STN8, STP12,
STP9, STRS1, STV1, STY17, STY8, SUC5, SULA, SULTR3;1, SULTR4;1, SULTR4;2, SUO, SVL4, SVR1, SVR3, SWEETIE, SYN1, SYP121, SYP61, TAC1, TAF11b, TAF15b, TAR1, TAS1A, TAS1B, TAS3,
TBL22, TBL30, TBL32, TBL37, TBL42, TBL45, TBL9, TCH2, TDT, TED3, TEL2, TET12, TET14, TET15, TEX1, TGA4, TGA7, TGG1, THH1, THIC, THO7, THX, Tic20-I, Tic20-II, Tic22-III,
TIC55-II, TIL, TIL2, TIM, TIM17-1, TIM44-1, TIM9, TIN1, TLP8, TMM, TMN1, TOC132, TOC64-III, TOC64-V, TOC75-III, TOP1BETA, TOP3A, TOZ, TPK4, TPPC, TPPG, TPR2, TPR6, TPS7, TRFL3,
TRFL7, TRFL8, TRM31, TROL, TRP1, TRS120, TRX-M4, TSC10B, TSF, TSO1, TT5, TT7, TTA2, TTG1, TTL, TTL4, TTN1, TTR1, U1A, U3D, U6-26, UBC18, UBC2, UBC32, UBP24,
UBP7, UBQ4, UBQ5, UCH1, UCP2, UCP3, UGE1, UGLYAH, UGT71B8, UGT71C2, UGT71C3, UGT72E2, UGT72E3, UGT73B1, UGT73B2, UGT73B3, UGT73B4, UGT73B5, UGT74B1, UGT74D1, UGT74E2, UGT74F2, UGT75B1, UGT78D2, UGT78D3,
UGT84B2, UGT85A1, UGT85A3, UGT85A4, UGT87A2, UGT88A1, ULT2, UMAMIT2, UMAMIT27, UMAMIT3, UMAMIT36, UMAMIT37, UMAMIT7, UNE11, UNE12, UNE18, UNE4, UNE5, UP6, UPF3, UPL1, UPL7, URE, UREG, UTR1,
UVH3, UVR3, VAB1, VAD1, VAMP711, VAMP712, VAT1, VCS, VDAC2, VDAC4, VHA-A2, VIM5, VIT1, VPS24.1, VPS60.1, WAG1, WAV2, WDR5a, WNK6, WOX10, WOX11, WOX4, WOX5, WPP3, WRKY10,
WRKY35, WRKY43, WRKY51, WRKY54, WRKY58, WRKY62, WRKY70, WTF9, WUS, XERO1, XF1, XK-2, XRCC2, XRCC3, XRN4, XTH15, XTH21, XTH9, XXT4, YKT61, YLMG1-2, YLS7, YLS9, YSL5, YUC1,
YUC8, YUC9, Z-ISO, ZAR1, ZIF1, ZIP11, ZIP4, ZIP7, ZR3, ZYP1b

Regulon: AHBP-1B binding targets
Family: bZIP
Product: bZIP transcription factor family protein
GEO sample: GSM1925781
